# NONHSAG042478

Organism: Homo sapiens
Source: miEAA, NPInter precursor

microRNAs (5):
hsa-mir-206 hsa-mir-29c hsa-mir-421 hsa-mir-222 hsa-mir-411
